Set: sensory organ boundary specification (GO:0008052)
Species: Drosophila melanogaster
Database: FlyEnrichr library GO Biological Process 2018
Set type: genes annotated to a Gene Ontology biological process

Genes (26):
- amos (absent MD neurons and olfactory sensilla)
- ato (atonal)
- B-H1 (BarH1)
- B-H2 (BarH2)
- BobA (Brother of Bearded A)
- Brd (Bearded)
- CG13465 (uncharacterized protein)
- chm (chameau)
- CtBP (C-terminal Binding Protein)
- Cul5 (Cullin 5)
- dally (division abnormally delayed)
- E(spl)m8-HLH (Enhancer of split m8, helix-loop-helix)
- fz (frizzled)
- H (Hairless)
- klu (klumpfuss)
- lz (lozenge)
- N (Notch)
- neur (neuralized)
- nuf (nuclear fallout)
- numb (numb)
- phyl (phyllopod)
- Rab11 (Rab11)
- sens (senseless)
- Su(H) (Suppressor of Hairless)
- Tom (Twin of m4)
- uif (uninflatable)
